Organism: Mus musculus
Source: Gene Ontology annotations
Aspect: molecular function
Evidence codes: IBA biological aspect of ancestor; IEA electronic annotation; ISO sequence orthology; ISS sequence or structural similarity

Genes annotated directly (5):
- Pitpnm1 (phosphatidylinositol transfer protein, membrane-associated 1): enables, IBA
- Pitpna (phosphatidylinositol transfer protein, alpha): enables, IBA; ISO; IEA
- Pitpnb (phosphatidylinositol transfer protein, beta): enables, IBA; ISO
- Pctp (phosphatidylcholine transfer protein): enables, ISS; IBA; ISO
- Pitpnm2 (phosphatidylinositol transfer protein, membrane-associated 2): enables, IBA

Further genes annotated to more specific terms (12):
- Abca1 (ATP-binding cassette, sub-family A member 1)
- Abca3 (ATP-binding cassette, sub-family A member 3)
- Abca7 (ATP-binding cassette, sub-family A member 7)
- Abcb1a (ATP-binding cassette, sub-family B member 1A)
- Abcb1b (ATP-binding cassette, sub-family B member 1B)
- Abcb4 (ATP-binding cassette, sub-family B member 4)
- Abcg1 (ATP binding cassette subfamily G member 1)
- Atp10a (ATPase, class V, type 10A)
- Atp10b (ATPase, class V, type 10B)
- Atp8b1 (ATPase, class I, type 8B, member 1)
- Atp8b2 (ATPase, class I, type 8B, member 2)
- Atp8b5 (ATPase, class I, type 8B, member 5)

GO term: phosphatidylcholine intramembrane carrier activity
Enables the transport of phosphatidylcholine from a region of a membrane to a different region on the same membrane.
Identifier: GO:0008525
Parent terms: is a intramembrane lipid carrier activity
Child terms with annotated genes: phosphatidylcholine floppase activity (9); phosphatidylcholine flippase activity (6)
